Relations of Saccharomyces cerevisiae DPH2 in curated interaction databases, through Pathway Commons

DPH2 interacts with CCT4 (IntAct) [PMID 19536198]; COA3 (IntAct) [PMID 16554755]; DPH1 (IntAct/BioGRID) [PMID 11283351, 16429126, 16554755, 18719252, 23645155, 24422557]; HGH1 (IntAct) [PMID 16554755]; RAD53 (IntAct) [PMID 16429126]; RNR2 (IntAct) [PMID 16429126]; RNR4 (IntAct) [PMID 16429126]; SSA1 (IntAct) [PMID 19536198]; SSA2 (IntAct) [PMID 19536198]; TPK1 (BioGRID) [PMID 16319894].